GO term: vitamin B6 metabolic process
Species: Xenopus laevis
Database: Gene Ontology annotations
Description: The chemical reactions and pathways involving any of the vitamin B6 compounds: pyridoxal, pyridoxamine and pyridoxine and the active form, pyridoxal phosphate.
Identifier: GO:0042816
Synonyms: vitamin B6 metabolism
Parent terms: is a vitamin metabolic process; is a pyridine-containing compound metabolic process
Child terms with annotated genes: pyridoxine metabolic process (1); vitamin B6 biosynthetic process (3); pyridoxal 5'-phosphate metabolic process (2)
Aspect: biological process
Evidence codes: IEA electronic annotation

Genes annotated directly (2):
- pdxk.L (pyridoxal kinase L homeolog): acts upstream of or within, IEA
- pdxk.S (pyridoxal kinase S homeolog): acts upstream of or within, IEA

Further genes annotated to more specific terms (1):
- pnpo.S (pyridoxamine 5'-phosphate oxidase S homeolog)
